Disease: immunodeficiency 132A
Species: Caenorhabditis elegans
Database: Alliance of Genome Resources disease annotations
Description: A primary immunodeficiency disease that is characterized by increased susceptibility to infection with certain pathogens and that has material basis in heterozygous dominant-negative mutation in the TRAF3 gene on chromosome 14q32.
Identifier: DOID:0061101
Synonyms: Herpes Simplex Encephalitis 3; IIAE5; IMD132A; TRAF3 HAPLOINSUFFICIENCY
Parent terms: is a autosomal dominant disease; is a primary immunodeficiency disease; is a Herpes Simplex Encephalitis
Evidence codes: IEA electronic annotation

Associated genes (1):
- trf-1 (TNF Receptor Associated Factor (TRAF) homolog): implicated via orthology, IEA based on TRAF3 (Hsa)
